positive regulation of ureter smooth muscle cell differentiation
Gallus gallus, Gene Ontology annotations

Any process that activates or increases the frequency, rate or extent of ureter smooth muscle cell differentiation.

Identifier: GO:2000063
Parent terms: is a positive regulation of smooth muscle cell differentiation; is a positive regulation of multicellular organismal process; is a regulation of ureter smooth muscle cell differentiation
Regulates: positively regulates ureter smooth muscle cell differentiation
Aspect: biological process
Evidence codes: IEA electronic annotation

Genes annotated directly (1):
- SHH (sonic hedgehog): involved in, IEA
